Mta2 (metastasis-associated gene family, member 2) (part 2 of 4)
Mus musculus, TFLink, small- and large-scale evidence

Targets, continued:
Eef1b2, Eef1d, Eef1e1, Eef1g, Eef2, Eef2k, Eef2kmt, Eefsec, Eeig1, Eeig2, Eepd1, Efcab10, Efcab11, Efcab12, Efcab14, Efcab5, Efcab7, Efcab9, Efcc1, Efemp1, Efhb, Efhc1, Efhd1, Efhd2, Efl1,
Efna1, Efna2, Efna3, Efna5, Efnb1, Efnb2, Efr3a, Efr3b, Eftud2, Egf, Egfl6, Egfl7, Egfr, Egln1, Egln2, Egln3, Egr1, Egr2, Egr4, Ehbp1, Ehbp1l1, Ehd1, Ehd2, Ehd3, Ehd4,
Ehf, Ehhadh, Ehmt1, Ehmt2, Ei24, Eid1, Eid2, Eid2b, Eif1, Eif1a, Eif1ad, Eif1ax, Eif1b, Eif2a, Eif2ak1, Eif2ak2, Eif2ak3, Eif2ak4, Eif2b1, Eif2b2, Eif2b3, Eif2b4, Eif2b5, Eif2d, Eif2s1,
Eif2s2, Eif2s3x, Eif2s3y, Eif3a, Eif3b, Eif3c, Eif3d, Eif3e, Eif3f, Eif3g, Eif3h, Eif3i, Eif3j1, Eif3k, Eif3l, Eif3m, Eif4a1, Eif4a2, Eif4a3, Eif4b, Eif4e, Eif4e1b, Eif4e2, Eif4ebp1, Eif4ebp2,
Eif4enif1, Eif4g1, Eif4g2, Eif4g3, Eif4h, Eif5, Eif5a, Eif5b, Eif6, Eipr1, Elac1, Elac2, Elapor1, Elapor2, Elavl1, Elavl2, Elf1, Elf2, Elf3, Elf4, Elf5, Elfn1, Elk1, Elk3, Elk4,
Ell, Ell2, Elmo1, Elmo2, Elmo3, Elmod1, Elmod2, Elmod3, Eln, Eloa, Elob, Eloc, Elof1, Elovl1, Elovl2, Elovl4, Elovl5, Elovl6, Elovl7, Elp1, Elp2, Elp3, Elp4, Elp5, Elp6,
Emc1, Emc10, Emc2, Emc3, Emc4, Emc6, Emc7, Emc8, Emc9, Emd, Eme1, Emg1, Emid1, Emilin1, Emilin2, Eml1, Eml2, Eml3, Eml4, Eml5, Eml6, Emp1, Emp2, Emp3, Emsy,
Emx2, En1, En2, Enah, Enc1, Endod1, Endou, Endov, Engase, Enho, Enkd1, Eno1, Eno2, Eno4, Enoph1, Enox1, Enox2, Enpep, Enpp1, Enpp2, Enpp4, Ensa, Entpd1, Entpd5, Entpd6,
Entpd7, Entr1, Entrep1, Entrep3, Eny2, Eogt, Eomes, Ep300, Ep400, Epas1, Epb41, Epb41l1, Epb41l2, Epb41l3, Epb41l4a, Epb41l4b, Epb41l5, Epc1, Epc2, Epcam, Epdr1, Epg5, Epha1, Epha2, Epha3,
Epha5, Epha6, Epha7, Ephb1, Ephb2, Ephb3, Ephb4, Ephb6, Ephx1, Ephx4, Epm2a, Epm2aip1, Epn1, Epn2, Epo, Epop, Eprs1, Eps15, Eps15l1, Eps8, Eps8l1, Epsti1, Eral1, Erap1, Erbb2,
Erbb3, Erbb4, Erbin, Erc1, Ercc1, Ercc2, Ercc3, Ercc4, Ercc5, Ercc6, Ercc6l, Ercc6l2, Ercc8, Erfe, Erg, Erg28, Ergic1, Ergic2, Ergic3, Erh, Eri1, Eri2, Eri3, Erich1, Erich2,
Erlec1, Erlin1, Erlin2, Erln, Ermp1, Ern1, Ero1a, Ero1b, Erp29, Erp44, Errfi1, Esco1, Esco2, Esd, Esf1, Esm1, Espl1, Espn, Esr2, Esrra, Esrrg, Ess2, Esyt1, Esyt2, Etaa1,
Etf1, Etfa, Etfb, Etfbkmt, Etfdh, Etfrf1, Ethe1, Etl4, Etnk1, Etnk2, Ets1, Ets2, Etv1, Etv3, Etv4, Etv5, Etv6, Eva1b, Eva1c, Evi2a, Evi2b, Evi5, Evi5l, Evl, Evpl,
Ewsr1, Exd1, Exd2, Exo1, Exo5, Exoc1, Exoc2, Exoc3, Exoc3l, Exoc4, Exoc5, Exoc6, Exoc6b, Exoc7, Exog, Exosc1, Exosc10, Exosc2, Exosc3, Exosc4, Exosc5, Exosc7, Exosc8, Exosc9, Ext1,
Ext2, Extl1, Extl2, Extl3, Eya1, Eya2, Eya3, Eya4, Ezh1, Ezh2, Ezr, F13a1, F2r, F2rl1, F2rl3, F8, F830016B08Rik, F8a, Fa2h, Faah, Faap100, Faap20, Faap24, Fabp12, Fabp5,
Fadd, Fads1, Fads2, Fads3, Fads6, Faf1, Faf2, Fah, Fahd1, Fahd2a, Faim, Fam107b, Fam110a, Fam110b, Fam111a, Fam114a1, Fam114a2, Fam117a, Fam117b, Fam120a, Fam120b, Fam120c, Fam124a, Fam124b, Fam131b,
Fam133b, Fam135a, Fam13a, Fam13b, Fam13c, Fam149b, Fam151a, Fam151b, Fam161a, Fam161b, Fam162a, Fam163b, Fam167a, Fam168a, Fam168b, Fam169a, Fam169b, Fam171a1, Fam171b, Fam174a, Fam174b, Fam174c, Fam180a, Fam184a, Fam185a,
Fam187b, Fam193a, Fam193b, Fam199x, Fam204a, Fam20b, Fam20c, Fam216a, Fam217b, Fam219a, Fam219b, Fam220a, Fam221a, Fam221b, Fam222a, Fam222b, Fam227a, Fam227b, Fam228b, Fam229a, Fam229b, Fam234b, Fam241a, Fam241b, Fam32a,
Fam3a, Fam3c, Fam43a, Fam50a, Fam53a, Fam53b, Fam53c, Fam72a, Fam76a, Fam76b, Fam78a, Fam78b, Fam81a, Fam89a, Fam89b, Fam8a1, Fam90a1b, Fam91a1, Fam98a, Fam98b, Fam98c, Fan1, Fanca, Fancb, Fancc,
Fancd2, Fance, Fancg, Fanci, Fancl, Fancm, Fank1, Far1, Farp1, Farp2, Fars2, Farsa, Farsb, Fas, Fasl, Fasn, Fastk, Fastkd1, Fastkd2, Fastkd3, Fastkd5, Fat1, Fau, Faxc, Fbf1,
Fbh1, Fbl, Fblim1, Fbln1, Fbln2, Fbln5, Fbn1, Fbn2, Fbp1, Fbp2, Fbrsl1, Fbxl12, Fbxl13, Fbxl14, Fbxl15, Fbxl16, Fbxl17, Fbxl18, Fbxl19, Fbxl2, Fbxl20, Fbxl21, Fbxl3, Fbxl5, Fbxl6,
Fbxl7, Fbxl8, Fbxl9, Fbxo10, Fbxo11, Fbxo15, Fbxo17, Fbxo2, Fbxo21, Fbxo22, Fbxo24, Fbxo25, Fbxo27, Fbxo28, Fbxo3, Fbxo30, Fbxo31, Fbxo32, Fbxo33, Fbxo34, Fbxo36, Fbxo38, Fbxo42, Fbxo43, Fbxo44,
Fbxo45, Fbxo46, Fbxo47, Fbxo48, Fbxo5, Fbxo6, Fbxo7, Fbxo8, Fbxo9, Fbxw10, Fbxw11, Fbxw17, Fbxw2, Fbxw4, Fbxw5, Fbxw7, Fbxw8, Fbxw9, Fcer1g, Fcf1, Fcgr2b, Fcgr3, Fcgrt, Fcho1, Fcho2,
Fchsd1, Fchsd2, Fcmr, Fcor, Fcrl1, Fcsk, Fdft1, Fdps, Fdx1, Fdx2, Fdxacb1, Fdxr, Fech, Fem1a, Fem1b, Fem1c, Fer1l5, Fermt2, Fermt3, Ferry3, Fes, Fetub, Fez1, Fez2, Ffar2,
Ffar4, Fgb, Fgd1, Fgd2, Fgd3, Fgd4, Fgd6, Fgf11, Fgf13, Fgf15, Fgf18, Fgf20, Fgf3, Fgf4, Fgf7, Fgf8, Fgf9, Fgfr1, Fgfr1op2, Fgfr2, Fgfr3, Fgfrl1, Fggy, Fgl2, Fgr,
Fh1, Fhad1, Fhdc1, Fhip1b, Fhip2a, Fhip2b, Fhit, Fhl1, Fhl2, Fhl3, Fhl4, Fhod1, Fibp, Ficd, Fig4, Fign, Fignl1, Filip1, Filip1l, Fimp1, Fip1l1, Fis1, Fitm2, Fiz1, Fkbp10,
Fkbp14, Fkbp15, Fkbp1a, Fkbp2, Fkbp3, Fkbp4, Fkbp5, Fkbp7, Fkbp8, Fkbp9, Fkbpl, Fktn, Flad1, Flcn, Fli1, Flii, Flnb, Flot1, Flot2, Flrt2, Flrt3, Flt1, Flt3, Flt3l, Flvcr1,
Flvcr2, Flywch1, Fmc1, Fmn1, Fmn2, Fmnl1, Fmnl2, Fmnl3, Fmo1, Fmo5, Fmr1, Fn1, Fn3k, Fn3krp, Fnbp1, Fnbp4, Fndc1, Fndc10, Fndc11, Fndc3a, Fndc3b, Fndc4, Fndc8, Fnip1, Fnip2,
Fnta, Fntb, Focad, Folr1, Fos, Fosb, Fosl1, Fosl2, Foxa1, Foxa2, Foxa3, Foxc1, Foxc2, Foxd2, Foxf1, Foxj1, Foxj2, Foxj3, Foxk1, Foxk2, Foxl2, Foxm1, Foxn2, Foxn3, Foxn4,
Foxo1, Foxo3, Foxo4, Foxo6, Foxp1, Foxp2, Foxp4, Foxq1, Foxred1, Foxred2, Foxs1, Fpgs, Fpgt, Fra10ac1, Fras1, Frat1, Frat2, Frg1, Frg2f1, Frmd4a, Frmd4b, Frmd5, Frmd6, Frmd8, Frmpd1,
Frs2, Frs3, Fry, Fryl, Frzb, Fscn1, Fscn3, Fsd1l, Fshr, Fsip1, Fst, Fstl1, Fstl3, Ftdc1, Fth1, Ftl1, Fto, Ftsj1, Fubp1, Fubp3, Fuca1, Fuca2, Fundc1, Fundc2, Fuom,
Furin, Fus, Fut10, Fut2b, Fut7, Fut8, Fuz, Fv1, Fxn, Fxr1, Fxr2, Fxyd4, Fxyd5, Fyb1, Fyco1, Fyn, Fyttd1, Fzd1, Fzd10, Fzd2, Fzd4, Fzd5, Fzd7, Fzd8, Fzd9,
Fzr1, G0s2, G2e3, G3bp1, G3bp2, G430095P16Rik, G6pc3, G6pdx, Gaa, Gab1, Gab2, Gabarap, Gabarapl1, Gabarapl2, Gabbr1, Gabpa, Gabpb1, Gabpb2, Gabra4, Gabrb1, Gabrd, Gad1, Gad2, Gadd45a, Gadd45b,
Gadd45g, Gak, Gale, Galk1, Galk2, Galm, Galns, Galnt1, Galnt10, Galnt11, Galnt12, Galnt13, Galnt15, Galnt16, Galnt17, Galnt18, Galnt2, Galnt3, Galnt4, Galnt7, Galnt9, Galntl5, Galr3, Galt, Gamt,
Gan, Ganab, Ganc, Gap43, Gapdh, Gapvd1, Gar1, Garem1, Garem2, Garin1a, Garin3, Garin5a, Garnl3, Garre1, Gars1, Gart, Gas1, Gas2, Gas2l1, Gas2l3, Gas7, Gask1a, Gata1, Gata2, Gata3,
Gata3un, Gatad1, Gatad2a, Gatad2b, Gatb, Gatd1, Gatd3a, Gba1, Gba2, Gbe1, Gbf1, Gbp10, Gbp11, Gbp2, Gbp4, Gbp5, Gbp6, Gbp7, Gbp8, Gbp9, Gbx1, Gbx2, Gca, Gcat, Gcc1,
Gcc2, Gcdh, Gcfc2, Gchfr, Gclc, Gclm, Gcn1, Gcnt1, Gcsh, Gda, Gdap1, Gdap2, Gde1, Gdf1, Gdf11, Gdf5, Gdf6, Gdf9, Gdi1, Gdi2, Gdnf, Gdpd1, Gdpd5, Gdpgp1, Gem,
Gemin2, Gemin4, Gemin5, Gemin6, Gemin7, Gemin8, Gen1, Get1, Get3, Get4, Gfap, Gfer, Gfi1b, Gfm1, Gfm2, Gfod1, Gfod2, Gfpt1, Gfpt2, Gfra1, Gfra2, Gfra3, Gfra4, Gfus, Gga1,
Gga2, Gga3, Ggact, Ggct, Ggcx, Ggh, Ggn, Ggnbp1, Ggnbp2, Ggps1, Ggt1, Ggt7, Ggta1, Ghdc, Ghitm, Ghr, Gid8, Gigyf2, Gimap1, Gimap5, Gimap6, Gimap7, Gimap8, Gimap9, Gin1,
Ginm1, Gins1, Gins2, Gins3, Gins4, Gipc1, Gipc2, Git1, Git2, Gja1, Gja3, Gja4, Gjb2, Gjb3, Gjb5, Gjc1, Gk, Gk5, Gkap1, Gla, Glb1, Glb1l, Glcci1, Glce, Gle1,
Glg1, Gli1, Gli2, Gli3, Glipr1, Glipr2, Glis1, Glis2, Glis3, Glmn, Glmp, Glo1, Glod4, Glp1r, Glra1, Glra3, Glrb, Glrx, Glrx2, Glrx3, Glrx5, Gls, Gls2, Glt6d2, Glt8d1,
Glt8d2, Gltd3, Gltp, Glud1, Glul, Glyr1, Gm10190, Gm10203, Gm10295, Gm10382, Gm10384, Gm10392, Gm10428, Gm10447, Gm10549, Gm10642, Gm10643, Gm10644, Gm10645, Gm10699, Gm10762, Gm10778, Gm10840, Gm10941, Gm10961,
Gm11042, Gm11149, Gm11175, Gm11214, Gm11627, Gm12185, Gm12258, Gm13278, Gm13547, Gm14325, Gm14393, Gm14401, Gm15217, Gm15446, Gm16181, Gm17268, Gm17349, Gm19684, Gm20390, Gm20403, Gm20422, Gm20431, Gm20441, Gm20449, Gm20458,
Gm20479, Gm20503, Gm20518, Gm20532, Gm20604, Gm20661, Gm20695, Gm20708, Gm20715, Gm21969, Gm21974, Gm21981, Gm21985, Gm21992, Gm2237, Gm26920, Gm26938, Gm26965, Gm27021, Gm27029, Gm28036, Gm28041, Gm28042, Gm28043, Gm28044,
Gm28047, Gm28051, Gm28053, Gm28539, Gm28557, Gm28778, Gm29394, Gm29427, Gm29609, Gm2a, Gm3336, Gm3468, Gm3604, Gm3625, Gm3739, Gm37988, Gm42674, Gm42688, Gm42791, Gm42878, Gm42957, Gm43302, Gm43517, Gm43552, Gm43720,
Gm43738, Gm44503, Gm4707, Gm4792, Gm4841, Gm4861, Gm49342, Gm49486, Gm5089, Gm5111, Gm5113, Gm5134, Gm5148, Gm527, Gm5444, Gm5447, Gm5464, Gm5468, Gm5475, Gm5617, Gm6034, Gm6658, Gm6899, Gm7008, Gm8113,
Gm8206, Gm826, Gm8369, Gm973, Gm9776, Gm9903, Gm9925, Gm9945, Gm9949, Gm9955, Gm9958, Gm9978, Gmcl1, Gmds, Gmeb1, Gmeb2, Gmfb, Gmfg, Gmip, Gmnn, Gmppa, Gmppb, Gmpr, Gmpr2, Gmps,
Gna11, Gna12, Gna13, Gna14, Gnai1, Gnai2, Gnai3, Gnal, Gnao1, Gnaq, Gnas, Gnat1, Gnaz, Gnb1, Gnb1l, Gnb2, Gne, Gng10, Gng12, Gng2, Gng3, Gng5, Gng7, Gng8, Gngt2,
Gnl1, Gnl2, Gnl3, Gnl3l, Gnpat, Gnpda1, Gnpda2, Gnpnat1, Gnptab, Gnptg, Gns, Golga1, Golga2, Golga3, Golga4, Golga5, Golga7, Golgb1, Golim4, Golm1, Golm2, Golph3, Golph3l, Golt1b, Gon4l,
Gon7, Gorab, Gorasp1, Gorasp2, Gosr1, Gosr2, Got1, Got2, Gpaa1, Gpalpp1, Gpam, Gpank1, Gpat2, Gpat3, Gpat4, Gpatch1, Gpatch11, Gpatch2, Gpatch2l, Gpatch3, Gpatch4, Gpatch8, Gpbp1, Gpbp1l1, Gpc1,
Gpc2, Gpc3, Gpc5, Gpc6, Gpcpd1, Gpd1l, Gpd2, Gper1, Gpha2, Gphn, Gphr, Gpi1, Gpkow, Gpn1, Gpn2, Gpn3, Gpr107, Gpr108, Gpr12, Gpr132, Gpr135, Gpr137, Gpr137b, Gpr137c, Gpr141,
Gpr146, Gpr15, Gpr153, Gpr155, Gpr157, Gpr158, Gpr160, Gpr171, Gpr18, Gpr180, Gpr183, Gpr19, Gpr20, Gpr25, Gpr27, Gpr3, Gpr39, Gpr45, Gpr55, Gpr65, Gpr68, Gpr83, Gpr85, Gprasp1, Gprasp3,
Gprc5a, Gprc5b, Gprc5c, Gprin1, Gprin3, Gps1, Gps2, Gpsm1, Gpsm2, Gpsm3, Gpt2, Gpx1, Gpx4, Gpx8, Gramd1a, Gramd1b, Gramd1c, Gramd2a, Gramd2b, Gramd4, Grap, Grb14, Grb2, Grb7, Grcc10,
Greb1l, Grep1, Grhl1, Grhl2, Grhl3, Grhpr, Gria2, Gria3, Grid2, Grid2ip, Grifin, Grik3, Grik4, Grik5, Grin1, Grin2a, Grin2b, Grin2c, Grip1, Gripap1, Grk2, Grk3, Grk4, Grk5, Grk6,
Grm4, Grm8, Grn, Grpel1, Grpel2, Grsf1, Grwd1, Gsap, Gsc2, Gscdt, Gsdmd, Gsdme, Gse1, Gsk3a, Gsk3b, Gskip, Gsn, Gspt1, Gsr, Gss, Gsta4, Gstcd, Gstk1, Gstm1, Gstm2,
Gstm4, Gstm5, Gstm7, Gsto1, Gsto2, Gstp1, Gstp3, Gstt1, Gstt2, Gstt3, Gstz1, Gsx1, Gtf2a1, Gtf2a2, Gtf2b, Gtf2e1, Gtf2e2, Gtf2f1, Gtf2f2, Gtf2h1, Gtf2h2, Gtf2h3, Gtf2h4, Gtf2h5, Gtf2i,
Gtf2ird1, Gtf2ird2, Gtf3a, Gtf3c1, Gtf3c2, Gtf3c3, Gtf3c4, Gtf3c5, Gtf3c6, Gtpbp1, Gtpbp10, Gtpbp2, Gtpbp3, Gtpbp4, Gtpbp6, Gtpbp8, Gtse1, Gucd1, Gucy1a1, Gucy1a2, Guf1, Guk1, Gusb, Gxylt1, Gyg1,
Gypa, Gypc, Gys1, Gzf1, Gzma, Gzme, H13, H1f1, H1f10, H1f3, H1f4, H1f8, H2-Aa, H2-DMb2, H2-K1, H2-M3, H2-Ob, H2-Q2, H2-Q4, H2-Q7, H2-T10, H2-T22, H2-T23, H2-T24, H2ac10,
H2ac11, H2ac12, H2ac13, H2ac15, H2ac18, H2ac20, H2ac21, H2ac22, H2ac23, H2ac25, H2ac4, H2ac6, H2ac7, H2ac8, H2aj, H2ax, H2az1, H2az2, H2bc12, H2bc14, H2bc18, H2bc21, H2bc22, H2bc27, H2bc4,
H2bc7, H2bc9, H2bw2, H3-3a, H3c1, H3c2, H4c1, H60b, H6pd, Habp4, Hacd1, Hacd2, Hacd3, Hacd4, Hace1, Hacl1, Hacl2, Hadh, Hadha, Hadhb, Hagh, Haghl, Hap1, Hapln4, Harbi1,
Hars1, Hars2, Has2, Haspin, Hat1, Haus1, Haus2, Haus3, Haus4, Haus5, Haus6, Haus7, Haus8, Havcr2, Hax1, Hbegf, Hbp1, Hbq1b, Hbs1l, Hcar1, Hccs, Hcfc1, Hcfc1r1, Hcfc2, Hck,
Hcls1, Hcn1, Hcn4, Hcrtr1, Hcst, Hdac1, Hdac10, Hdac11, Hdac4, Hdac5, Hdac6, Hdac7, Hdac8, Hdac9, Hdc, Hddc2, Hddc3, Hdgf, Hdgfl2, Hdgfl3, Hdhd2, Hdhd3, Hdhd5, Hdlbp, Heatr1,
Heatr3, Heatr5a, Heatr5b, Heatr6, Hebp1, Hebp2, Heca, Hectd1, Hectd2, Hectd3, Hectd4, Hecw2, Heg1, Helb, Hells, Helq, Helt, Helz, Hemgn, Hemk1, Hemk2, Hepacam2, Herc1, Herc2, Herc3,
Herc4, Herc6, Herpud1, Herpud2, Hes1, Hes2, Hes5, Hes6, Hexa, Hexb, Hexd, Hexim1, Hexim2, Hey2, Heyl, Hfe, Hgfac, Hgh1, Hgs, Hgsnat, Hhat, Hhex, Hhip, Hhipl1, Hibadh,
Hibch, Hic1, Hic2, Hid1, Hif1a, Hif1an, Hif3a, Higd1a, Higd2a, Hikeshi, Hilpda, Hinfp, Hint1, Hint2, Hint3, Hip1, Hip1r, Hipk1, Hipk2, Hipk3, Hipk4, Hira, Hirip3, Hist1h2ap, Hivep1,
Hivep2, Hivep3, Hjurp, Hk1, Hk2, Hlf, Hltf, Hlx, Hmbox1, Hmces, Hmcn1, Hmcn2, Hmg20a, Hmg20b, Hmga1, Hmga2, Hmgb1, Hmgb2, Hmgb3, Hmgcl, Hmgcr, Hmgcs1, Hmgn1, Hmgn2, Hmgn5,
Hmgxb3, Hmgxb4, Hmmr, Hmox1, Hmox2, Hmx1, Hnrnpa0, Hnrnpa1, Hnrnpa2b1, Hnrnpa3, Hnrnpab, Hnrnpc, Hnrnpd, Hnrnpdl, Hnrnpf, Hnrnph1, Hnrnph2, Hnrnph3, Hnrnpk, Hnrnpl, Hnrnpll, Hnrnpm, Hnrnpr, Hnrnpu, Hnrnpul1,
Hnrnpul2, Homer1, Homer3, Homez, Hook1, Hook2, Hook3, Hopx, Hormad2, Hoxa1, Hoxa10, Hoxa3, Hoxa4, Hoxa5, Hoxa7, Hoxb5, Hoxd10, Hoxd8, Hp, Hp1bp3, Hpca, Hpcal1, Hpdl, Hpf1, Hpgd,
Hprt1, Hps1, Hps3, Hps4, Hps5, Hps6, Hr, Hras, Hrct1, Hrh1, Hrh2, Hrh3, Hrob, Hs1bp3, Hs2st1, Hs3st1, Hs3st3b1, Hs3st4, Hs3st5, Hs6st1, Hsbp1, Hscb, Hsd11b1, Hsd11b2, Hsd17b10,
Hsd17b11, Hsd17b12, Hsd17b14, Hsd17b4, Hsd17b7, Hsd17b8, Hsd3b7, Hsdl1, Hsdl2, Hsf1, Hsf2, Hsf4, Hsh2d, Hsp90aa1, Hsp90ab1, Hsp90b1, Hspa13, Hspa14, Hspa1b, Hspa2, Hspa4, Hspa4l, Hspa5, Hspa8, Hspa9,
Hspb1, Hspb2, Hspb6, Hspb9, Hspbap1, Hspbp1, Hspd1, Hspe1, Hspg2, Hsph1, Htatip2, Htatsf1, Htr1a, Htr1b, Htr5a, Htr6, Htra1, Htra2, Htra3, Htra4, Hunk, Hus1, Huwe1, Hvcn1, Hyal1,
Hyal2, Hyal3, Hycc1, Hycc2, Hyi, Hykk, Hyls1, Hyou1, Hypk, Iah1, Iars1, Iars2, Iba57, Ica1l, Icam1, Icam2, Icam5, Ice1, Ice2, Icmt, Icos, Id1, Id2, Id3, Id4,
Idh1, Idh2, Idh3a, Idh3b, Idh3g, Idi1, Idnk, Ido2, Ids, Idua, Ier2, Ier3, Ier3ip1, Ier5, Ier5l, Iffo1, Iffo2, Ifi204, Ifi206, Ifi211, Ifi27, Ifi30, Ifi35, Ifi47, Ifih1,
Ifit1, Ifit1bl1, Ifit1bl2, Ifit2, Ifit3, Ifit3b, Ifitm2, Ifitm7, Ifnar1, Ifnar2, Ifnb1, Ifng, Ifngr1, Ifngr2, Ifrd1, Ifrd2, Ift122, Ift140, Ift172, Ift20, Ift22, Ift25, Ift27, Ift38, Ift46,
Ift52, Ift54, Ift56, Ift57, Ift70a1, Ift70b, Ift74, Ift80, Ift81, Ift88, Iftap, Igbp1, Igdcc4, Igf1, Igf1r, Igf2bp1, Igf2bp2, Igf2bp3, Igf2r, Igfals, Igfbp2, Igfbp3, Igfbp4, Igfbp7, Ighj1,
Ighj2, Ighmbp2, Ighv1-67, Ighv10-3, Igkc, Igsf11, Igsf3, Igsf8, Igsf9, Igsf9b, Igtp, Iigp1, Ik, Ikbip, Ikbkb, Ikbke, Ikbkg, Ikzf2, Ikzf3, Ikzf4, Ikzf5, Il10ra, Il10rb, Il11ra1, Il12a,
Il12rb1, Il12rb2, Il13, Il13ra2, Il15ra, Il16, Il17d, Il17ra, Il17rb, Il17rc, Il17rd, Il17re, Il18r1, Il18rap, Il19, Il1r1, Il1rap, Il1rapl1, Il1rl1, Il2, Il20ra, Il20rb, Il21r, Il27ra, Il2ra,
Il2rb, Il2rg, Il31, Il3ra, Il4, Il4i1, Il4ra, Il6, Il6ra, Il6st, Il7, Il7r, Il9r, Ilf2, Ilf3, Ilk, Ilkap, Ilrun, Immp1l, Immp2l, Immt, Imp3, Imp4, Impa1, Impa2,
Impact, Impdh1, Impdh2, Inafm1, Inafm2, Inava, Inca1, Incenp, Inf2, Ing1, Ing2, Ing3, Ing4, Ing5, Inha, Inhca, Inip, Inka1, Ino80, Ino80b, Ino80c, Ino80d, Ino80e, Inpp1, Inpp4a,
Inpp4b, Inpp5a, Inpp5b, Inpp5d, Inpp5e, Inpp5f, Inpp5k, Inppl1, Ins2, Insc, Insig1, Insig2, Insl3, Insl5, Insl6, Insm1, Insr, Insyn1, Ints1, Ints10, Ints11, Ints12, Ints13, Ints14, Ints2,
Ints3, Ints4, Ints5, Ints6, Ints6l, Ints7, Ints8, Ints9, Intu, Invs, Ip6k1, Ip6k2, Ipcef1, Ipmk, Ipo11, Ipo13, Ipo4, Ipo5, Ipo7, Ipo8, Ipo9, Ipp, Ippk, Iqank1, Iqcb1,
Iqcc, Iqce, Iqcg, Iqch, Iqck, Iqgap1, Iqgap2, Iqgap3, Iqsec1, Iqub, Irag1, Irag2, Irak1, Irak1bp1, Irak2, Irak3, Irak4, Ireb2, Irf1, Irf2, Irf2bp1, Irf2bp2, Irf2bpl, Irf3, Irf5,
Irf6, Irf7, Irf8, Irf9, Irgm1, Irgm2, Irgq, Irs1, Irs2, Irs3, Irx1, Irx2, Irx4, Irx5, Irx6, Isca1, Isca2, Iscu, Isg15, Isg20, Isg20l2, Isl1, Isl2, Islr, Islr2,
Ism1, Ism2, Isoc1, Isoc2a, Ist1, Isy1, Isyna1, Itch, Itfg1, Itfg2, Itga1, Itga2, Itga2b, Itga4, Itga5, Itga6, Itga8, Itga9, Itgae, Itgal, Itgam, Itgav, Itgb1, Itgb1bp1, Itgb2,
Itgb3, Itgb3bp, Itgb4, Itgb5, Itgb7, Itgbl1, Itih1, Itih5, Itk, Itm2b, Itm2c, Itpa, Itpk1, Itpka, Itpkb, Itpkc, Itpr1, Itpr2, Itpr3, Itprid2, Itprip, Itpripl1, Itpripl2, Itsn1, Itsn2,
Ivd, Ivns1abp, Iws1, Izumo1r, Izumo2, Izumo4, Jade1, Jade2, Jade3, Jag1, Jag2, Jagn1, Jak1, Jak2, Jak3, Jakmip1, Jam2, Jaml, Jarid2, Jazf1, Jdp2, Jkamp, Jmjd1c, Jmjd4, Jmjd6,
Jmjd7, Jmjd8, Jmy, Josd1, Josd2, Jph3, Jpt1, Jpt2, Jrk, Jrkl, Jtb, Jun, Junb, Kalrn, Kank1, Kank2, Kank3, Kank4, Kansl1, Kansl1l, Kansl2, Kansl3, Kantr, Kars1, Kat14,
Kat2a, Kat2b, Kat5, Kat6a, Kat6b, Kat7, Kat8, Katna1, Katnal1, Katnal2, Katnb1, Katnbl1, Katnip, Kazald1, Kazn, Kbtbd11, Kbtbd12, Kbtbd2, Kbtbd3, Kbtbd4, Kbtbd6, Kbtbd7, Kbtbd8, Kcmf1, Kcna2,
Kcna3, Kcna7, Kcnab2, Kcnab3, Kcnb1, Kcnb2, Kcnc1, Kcnc4, Kcnd2, Kcnd3, Kcne3, Kcng2, Kcng3, Kcnh1, Kcnh2, Kcnh4, Kcnh6, Kcnip2, Kcnip3, Kcnip4, Kcnj10, Kcnj11, Kcnj12, Kcnj16, Kcnj2,
Kcnj4, Kcnj8, Kcnk12, Kcnk2, Kcnk3, Kcnk5, Kcnk6, Kcnma1, Kcnmb4, Kcnn2, Kcnn4, Kcnq1, Kcnq2, Kcnq3, Kcnq4, Kcnq5, Kcns2, Kcnt1, Kcnt2, Kcnu1, Kcp, Kctd1, Kctd10, Kctd11, Kctd12,
Kctd13, Kctd14, Kctd15, Kctd17, Kctd18, Kctd19, Kctd2, Kctd20, Kctd21, Kctd3, Kctd4, Kctd5, Kctd6, Kctd7, Kctd9, Kdelr1, Kdelr2, Kdelr3, Kdf1, Kdg4, Kdm1a, Kdm1b, Kdm2b, Kdm3a, Kdm3b,
Kdm4a, Kdm4b, Kdm4c, Kdm4d, Kdm5a, Kdm5b, Kdm5c, Kdm5d, Kdm6a, Kdm7a, Kdm8, Kdsr, Keap1, Khdc4, Khdrbs1, Khdrbs2, Khdrbs3, Khk, Khnyn, Khsrp, Kiaa0100, Kiaa0895, Kiaa1522, Kidins220, Kif11,
Kif13a, Kif13b, Kif14, Kif15, Kif16b, Kif17, Kif18a, Kif18b, Kif19a, Kif1b, Kif1c, Kif20a, Kif20b, Kif21a, Kif21b, Kif22, Kif23, Kif24, Kif26a, Kif26b, Kif2a, Kif2c, Kif3a, Kif3b, Kif3c,
Kif5a, Kif5b, Kif6, Kif7, Kif9, Kifap3, Kifbp, Kifc1, Kifc2, Kifc3, Kifc5b, Kin, Kirrel1, Kit, Kitl, Kiz, Klc1, Klc2, Klc3, Klf10, Klf11, Klf13, Klf14, Klf15, Klf16,
Klf2, Klf3, Klf4, Klf5, Klf7, Klf8, Klf9, Klhdc1, Klhdc10, Klhdc2, Klhdc3, Klhdc4, Klhdc8b, Klhdc9, Klhl10, Klhl11, Klhl12, Klhl15, Klhl17, Klhl18, Klhl2, Klhl20, Klhl21, Klhl22, Klhl23,
Klhl24, Klhl25, Klhl26, Klhl28, Klhl29, Klhl3, Klhl32, Klhl34, Klhl35, Klhl36, Klhl38, Klhl4, Klhl42, Klhl6, Klhl7, Klhl8, Klhl9, Klk1, Klk8, Klra1, Klra5, Klrb1c, Klrd1, Klrk1, Kmt2a,
Kmt2b, Kmt2d, Kmt5a, Kmt5b, Kmt5c, Knl1, Knop1, Knstrn, Kntc1, Kpna1, Kpna2, Kpna3, Kpna4, Kpna6, Kpnb1, Kptn, Krabd3, Kras, Krcc1, Kremen1, Kremen2, Kri1, Krit1, Krr1, Krt13,
Krt15, Krt222, Krt75, Krt80, Krtap19-9b, Krtcap2, Krtcap3, Ksr1, Ksr2, Kti12, Ktn1, Kxd1, Kyat1, Kyat3, L2hgdh, L3hypdh, L3mbtl1, L3mbtl2, L3mbtl3, Lacc1, Lactb2, Lad1, Lag3, Lair1, Lama1,
Lama5, Lamb1, Lamb2, Lamb3, Lamc1, Lamc3, Lamp2, Lamtor1, Lamtor2, Lamtor3, Lamtor4, Lamtor5, Lancl1, Lancl2, Lap3, Laptm4a, Laptm4b, Laptm5, Large1, Large2, Larp1, Larp1b, Larp4, Larp4b, Larp6,
Larp7, Lars1, Lars2, Las1l, Lasp1, Lat, Lat2, Lats1, Lats2, Lax1, Layn, Lbhd1, Lbp, Lbr, Lbx1, Lca5, Lca5l, Lck, Lclat1, Lcmt1, Lcmt2, Lcn2, Lcn6, Lcn9, Lcor,
Lcorl, Lcp1, Lcp2, Lctl, Ldah, Ldb1, Ldb3, Ldha, Ldhb, Ldhd, Ldlr, Ldlrad3, Ldlrad4, Ldlrap1, Lef1, Lefty1, Lekr1, Lemd1, Lemd2, Lemd3, Leng1, Leng8, Leo1, Leprot, Leprotl1,
Letm1, Letm2, Letmd1, Lfng, Lgals1, Lgals12, Lgals2, Lgals3, Lgals3bp, Lgals7, Lgals8, Lgals9, Lgalsl, Lgi3, Lgi4, Lgmn, Lgr4, Lgr5, Lgr6, Lhb, Lhfpl1, Lhfpl2, Lhfpl5, Lhfpl6, Lhfpl7,
Lhpp, Lhx1, Lhx2, Lhx3, Lhx4, Lhx6, Lhx8, Lias, Liat1, Lif, Lifr, Lig1, Lig3, Lig4, Lilrb4a, Lilrb4b, Lima1, Limch1, Limd2, Limk1, Limk2, Lims1, Lims2, Lin28a, Lin37,
Lin52, Lin54, Lin7b, Lin7c, Lin9, Lingo1, Lingo2, Lingo3, Lins1, Lipa, Lipe, Liph, Lipt1, Lipt2, Litaf, Lix1l, Llgl1, Llgl2, Llph, Lman1, Lman2, Lman2l, Lmbr1, Lmbr1l, Lmbrd1,
Lmbrd2, Lmcd1, Lmf1, Lmf2, Lmln, Lmna, Lmnb1, Lmnb2, Lmo1, Lmo2, Lmo4, Lmo7, Lmod1, Lmod3, Lmtk2, Lmtk3, Lmx1a, Lnpep, Lnpk, Lnx1, Lnx2, Lonp1, Lonp2, Lonrf1, Lonrf2,
Loxl1, Loxl4, Lpar1, Lpar2, Lpar3, Lpar4, Lpar5, Lpar6, Lpcat1, Lpcat3, Lpcat4, Lpgat1, Lpin1, Lpin2, Lpin3, Lpl, Lpp, Lpxn, Lratd2, Lrba, Lrch1, Lrch3, Lrch4, Lrfn2, Lrfn4,
Lrguk, Lrif1, Lrig1, Lrig2, Lrig3, Lrmda, Lrp1, Lrp10, Lrp11, Lrp12, Lrp2, Lrp2bp, Lrp3, Lrp4, Lrp5, Lrp6, Lrp8, Lrpap1, Lrpprc, Lrr1, Lrrc1, Lrrc14, Lrrc15, Lrrc2, Lrrc20,
Lrrc23, Lrrc24, Lrrc25, Lrrc27, Lrrc28, Lrrc34, Lrrc36, Lrrc38, Lrrc3c, Lrrc4, Lrrc40, Lrrc41, Lrrc42, Lrrc45, Lrrc46, Lrrc47, Lrrc49, Lrrc51, Lrrc56, Lrrc57, Lrrc58, Lrrc59, Lrrc61, Lrrc66, Lrrc7,
Lrrc73, Lrrc74b, Lrrc75a, Lrrc78, Lrrc8a, Lrrc8b, Lrrc8c, Lrrc8d, Lrrcc1, Lrrfip1, Lrrfip2, Lrriq3, Lrriq4, Lrrk1, Lrrk2, Lrrn4, Lrrn4cl, Lrrtm3, Lrsam1, Lrtm2, Lrwd1, Lsg1, Lsm1, Lsm10, Lsm11,
Lsm12, Lsm14a, Lsm14b, Lsm2, Lsm3, Lsm4, Lsm5, Lsm7, Lsm8, Lsmem1, Lsp1, Lsr, Lss, Lst1, Lta4h, Ltbp1, Ltbp2, Ltbp4, Ltbr, Ltf, Ltk, Ltn1, LTO1, Luc7l, Luc7l2,
Luc7l3, Lum, Lurap1, Luzp1, Lxn, Ly6d, Ly6e, Ly6g5b, Ly6g6d, Ly6g6e, Ly6h, Ly6k, Ly6m, Ly75, Ly9, Ly96, Lyar, Lyl1, Lypd6, Lypd6b, Lypd9, Lypla1, Lypla2, Lyplal1, Lyrm1,
Lyrm2, Lyrm4, Lyrm7, Lyrm9, Lyset, Lysmd1, Lysmd3, Lysmd4, Lyst, Lyz1, Lyz2, Lyzl4, Lzic, Lztfl1, Lztr1, Lzts2, Lzts3, M1ap, M6pr, Macf1, Macir, Maco1, Macrod1, Macrod2, Macroh2a1,
Mad1l1, Mad2l1, Mad2l1bp, Mad2l2, Madd, Maea, Maf, Maf1, Mafa, Mafb, Maff, Mafg, Mafk, Mageb16, Mageb3, Maged1, Maged2, Magi1, Magi2, Magi3, Magoh, Magohb, Magt1, Maip1, Mak16,
Mal, Malsu1, Malt1, Mamdc4, Maml1, Maml3, Mamld1, Mamstr, Man1a, Man1a2, Man1b1, Man1c1, Man2a1, Man2a2, Man2b1, Man2b2, Man2c1, Manba, Manbal, Manea, Maneal, Manf, Maoa, Map1a, Map1b,
Map1lc3a, Map1lc3b, Map1s, Map2, Map2k1, Map2k2, Map2k3, Map2k4, Map2k5, Map2k6, Map2k7, Map3k1, Map3k10, Map3k11, Map3k12, Map3k14, Map3k15, Map3k2, Map3k20, Map3k3, Map3k4, Map3k5, Map3k6, Map3k7, Map3k7cl,
Map3k8, Map3k9, Map4, Map4k1, Map4k2, Map4k3, Map4k4, Map4k5, Map6, Map6d1, Map7, Map7d1, Map9, Mapda, Mapk1, Mapk13, Mapk14, Mapk1ip1, Mapk1ip1l, Mapk3, Mapk4, Mapk6, Mapk7, Mapk8, Mapk8ip2,
Mapk8ip3, Mapk9, Mapkap1, Mapkapk2, Mapkapk3, Mapkapk5, Mapkbp1, Mapre1, Mapre2, Mapre3, Mapt, Marchf11, Marchf2, Marchf3, Marchf4, Marchf5, Marchf6, Marchf7, Marchf8, Marcks, Marcksl1, Marf1, Mark1, Mark2, Mark3,
Mark4, Mars1, Mars2, Marveld1, Marveld2, Mas1, Maskbp3, Mast1, Mast2, Mast3, Mast4, Mastl, Mat2a, Mat2b, Matcap1, Matk, Matn2, Matn3, Matn4, Matr3, Mau2, Mavs, Max, Mb, Mb21d2,
Mbd2, Mbd3, Mbd4, Mbd5, Mbd6, Mbip, Mblac2, Mbnl1, Mbnl2, Mbnl3, Mboat1, Mboat2, Mboat7, Mbtd1, Mbtps1, Mbtps2, Mc1r, Mc5r, Mcat, Mccc1, Mccc2, Mcee, Mcf2l, Mcfd2, Mcidas,
Mcl1, Mcm10, Mcm2, Mcm3, Mcm3ap, Mcm4, Mcm6, Mcm7, Mcm8, Mcmbp, Mcmdc2, Mcoln1, Mcoln2, Mcoln3, Mcph1, Mcpt8, Mcrip1, Mcrip2, Mcrs1, Mctp1, Mctp2, Mcts1, Mcts2, Mcu, Mcub,
Mcur1, Mdc1, Mdfi, Mdfic, Mdga1, Mdh1, Mdh1b, Mdh2, Mdk, Mdm2, Mdm4, Mdn1, Mdp1, Me1, Me2, Mea1, Meaf6, Meak7, Mecom, Mecp2, Mecr, Med1, Med10, Med11, Med12,
Med12l, Med13, Med13l, Med14, Med15, Med16, Med17, Med18, Med19, Med21, Med22, Med24, Med25, Med26, Med27, Med28, Med29, Med30, Med31, Med4, Med6, Med7, Med8, Med9, Medag,
Mef2a, Mef2b, Mef2c, Mef2d, Megf10, Megf11, Megf8, Megf9, Mei4, Meig1, Meiosin, Meis1, Meis2, Meis3, Melk, Memo1, Men1, Mepce, Mertk, Mesd, Mest, Met, Metap1, Metap1d, Metap2,
Metrn, Metrnl, Mettl1, Mettl13, Mettl14, Mettl15, Mettl16, Mettl17, Mettl18, Mettl2, Mettl21a, Mettl22, Mettl23, Mettl25, Mettl25b, Mettl26, Mettl27, Mettl28, Mettl3, Mettl4, Mettl5, Mettl6, Mettl8, Mettl9, Mex3a,
Mex3b, Mex3c, Mex3d, Mfap1a, Mfap1b, Mfap3, Mfap3l, Mff, Mfge8, Mfhas1, Mfn1, Mfn2, Mfng, Mfsd1, Mfsd11, Mfsd12, Mfsd2a, Mfsd2b, Mfsd6, Mfsd6l, Mfsd8, Mga, Mgarp, Mgat1, Mgat2,
Mgat3, Mgat4a, Mgat4b, Mgat5, Mgat5b, Mgll, Mgme1, Mgmt, Mgp, Mgrn1, Mgst1, Mia2, Mia3, Mib1, Mib2, Mical1, Mical2, Micall1, Micall2, Micos10, Micos13, Micu1, Micu2, Mid1, Mid1ip1,
Mideas, Midn, Mief1, Mief2, Mien1, Mier1, Mier2, Mier3, Mif, Mif4gd, Miga1, Miga2, Miip, Milr1, Mims1, Mims2, Mindy1, Mindy2, Mindy3, Mindy4, Mink1, Minpp1, Mios, Mipep, Mipol1,
Mis12, Mis18a, Mis18bp1, Misp3, Mitd1, Mitf, Mix23, Mkks, Mkln1, Mknk1, Mknk2, Mkrn1, Mkrn2, Mkrn3, Mks1, Mkx, Mlec, Mlf1, Mlf2, Mlh1, Mlh3, Mllt1, Mllt10, Mllt11, Mllt3,
Mllt6, Mlst8, Mlx, Mlxip, Mlxipl, Mlycd, Mmaa, Mmab, Mmachc, Mmadhc, Mmd, Mme, Mmgt1, Mmgt2, Mmp11, Mmp13, Mmp14, Mmp15, Mmp16, Mmp17, Mmp19, Mmp2, Mmp28, Mmp9, Mms19
